Organism: Rattus norvegicus
Source: Rat Genome Database disease ontology annotations
Evidence codes: IEP expression pattern; ISO sequence orthology

Genes annotated directly (10):
- C9 (complement C9): ISO from CTD PMID:9570574
- Cd46 (CD46 molecule): ISO PMID:12869763
- Cfp (complement factor properdin): ISO from CTD PMID:10909851
- Marco (macrophage receptor with collagenous structure): IEP PMID:21299846
- Mmp13 (matrix metallopeptidase 13): IEP PMID:10430840
- Mmp9 (matrix metallopeptidase 9): IEP PMID:10430840
- Nod2 (nucleotide-binding oligomerization domain containing 2): susceptibility, ISO PMID:23691182
- Slc11a1 (solute carrier family 11 member 1): ISO from CTD PMID:16597321
- Tlr2 (toll-like receptor 2): susceptibility, ISO PMID:23691182
- Tlr4 (toll-like receptor 4): susceptibility, ISO PMID:23691182

Disease: meningococcal meningitis
A bacterial meningitis that has material basis in Neisseria meningitidis infection.
Identifier: DOID:0080176
Synonyms: meningococcic meningitis
Parent terms: is a Meningococcal Infections; is a bacterial meningitis
